Organism: Rattus norvegicus
Source: Alliance of Genome Resources disease annotations
Evidence codes: IEA electronic annotation

Associated genes (1):
- Jag2 (jagged canonical Notch ligand 2): implicated via orthology, IEA based on JAG2 (Hsa)

Disease: autosomal recessive limb-girdle muscular dystrophy type 27
An autosomal recessive limb-girdle muscular dystrophy characterized by progressive muscle weakness primarily affecting the lower limbs and resulting in walking difficulty or loss of ambulation that has material basis in homozygous or compound heterozygous mutation in the JAG2 gene on chromosome 14q32.
Identifier: DOID:0061133
Synonyms: LGMDR27; MUSCULAR DYSTROPHY, LIMB-GIRDLE, AUTOSOMAL RECESSIVE 27
Parent terms: is a autosomal recessive limb-girdle muscular dystrophy
